LINC01733
Homo sapiens, Enrichr library lncHUB lncRNA Co-Expression

Set type: genes whose expression correlates most with the named gene across public RNA-seq samples
Resource: https://amp.pharm.mssm.edu/lnchub/

Genes (100):
SOX17, TP53TG3F, ZNF503, TGIF2, LYPD1, LY6E, SRP14, BCAM, LRRTM1, DYRK1B, ZSWIM4, ZNF709, ZNF362, CTXN1, KCNK15, KLHL14, FAM90A1, ISYNA1, HOXD4, BRD4, MED26, FOXO6, CLDN6, CMTM7, CIC,
ZNF579, TP53TG3B, RCN2, C20orf204, UVRAG, ZNF628, NR2F6, FAM171A2, FBXO21, IMPG2, TMEM221, RPS10-NUDT3, WT1, PBX2, UBE2E2, EHMT2, TATDN1, DOK5, ZFP92, ZNF572, PTPN23, GPR39, RAVER1, ZNF777, SOX12,
RPS10, RSPO1, ERF, PTGS1, FGFRL1, RFX1, ZMYM3, WNT6, OST4, CHERP, HOXD3, TP53TG3D, TP53TG3, MEIS1, ZNF738, TP53TG3C, CCDC194, PATZ1, IRF2BPL, PNOC, DOK7, TMEM278, AGBL5, RHEB, ZNF679,
SBK2, CHCHD3, ASTL, AHDC1, SLC9C2, SYNDIG1, WIZ, CUL7, RPS20, LEMD1, CCIN, RBM38, SYNGAP1, EMX2, SAMD10, WNT10A, NTF3, ADGRG2, SIAH3, NPR1, NTN3, ZNF467, LRRC61, PARS2, PLAG1
